Charcot-Marie-Tooth Disease Type 6B
Homo sapiens, Rat Genome Database disease ontology annotations

Identifier: DOID:9008547
Synonyms: CMT6B; hereditary motor and sensory neuropathy type VIB; hereditary motor and sensory neuropathy type VIB, with optic atrophy; HMSN6B; HMSN VIB; NEUROPATHY, HEREDITARY MOTOR AND SENSORY, TYPE 6B
Parent terms: is a Charcot-Marie-Tooth disease type 6
Evidence codes: IAGP association of genotype and phenotype

Genes annotated directly (1):
- SLC25A46 (solute carrier family 25 member 46): IAGP from ClinVar; IAGP from OMIM; IAGP from ClinVar PMID:17576681; 3 more
